biofilm formation: decreased
Saccharomyces cerevisiae S288C, Saccharomyces Genome Database phenotype annotations

The ability to form a layer on solid surfaces with or without other microorganisms.

Genes whose perturbation gives this phenotype (321):
- AAC3: null, systematic mutation set PMID:24034557
- ACL1: null, systematic mutation set PMID:25009170
- AGP2: null, systematic mutation set PMID:24034557
- AIM11 (Aim11p): null, systematic mutation set PMID:24034557
- ANK1: null, systematic mutation set PMID:24034557
- ANP1 (Anp1p): null, systematic mutation set PMID:24034557
- APP1: null, systematic mutation set PMID:24034557
- AQY3: null, systematic mutation set PMID:25009170
- ARG8 (acetylornithine transaminase): null, systematic mutation set PMID:25009170
- ARG82: null, systematic mutation set PMID:24034557
- ARO10: null, homozygous diploid, biofilm formation decreased by 12.5% relative to wt PMID:33852023
- ARO8: null, homozygous diploid, biofilm formation decreased by 50% relative to wt PMID:33852023
- ARO9 (aromatic-amino-acid:2-oxoglutarate transaminase): null, homozygous diploid, biofilm formation decreased by 60% relative to wt PMID:33852023
- ASC1: null, systematic mutation set PMID:24034557
- ASG1: null, systematic mutation set PMID:25009170
- ATG11: null, systematic mutation set PMID:24034557
- ATG20: null, systematic mutation set PMID:24034557
- ATG9: null, systematic mutation set PMID:25009170
- ATP15: null, systematic mutation set PMID:24034557
- ATP25: null, systematic mutation set PMID:24034557
- ATP4: null, systematic mutation set PMID:24034557
- AVL9: null, systematic mutation set PMID:24034557
- AVT1: null, systematic mutation set PMID:25009170
- AVT2: null, systematic mutation set PMID:24034557
- BDF2: null, systematic mutation set PMID:24034557
- BOL2: null, systematic mutation set PMID:24034557
- BOL3: null, systematic mutation set PMID:25009170
- BRO1: null, classical genetics, defective mat formation on low-density agar PMID:21908597; null, systematic mutation set PMID:24034557
- BTN2: overexpression, classical genetics PMID:18554307
- BUD16: null, systematic mutation set PMID:24034557
- BUD32: null, systematic mutation set PMID:24034557
- CAN1: null, systematic mutation set PMID:24034557
- CBP6: null, systematic mutation set PMID:24034557
- CBS2: null, systematic mutation set PMID:24034557
- CCW14: null, systematic mutation set PMID:25009170
- COQ1 (trans-hexaprenyltranstransferase): null, systematic mutation set PMID:24034557
- COQ4: null, systematic mutation set PMID:24034557
- COQ5: null, systematic mutation set PMID:24034557
- COQ8: null, systematic mutation set PMID:24034557
- COX11: null, systematic mutation set PMID:24034557
- COX12 (cytochrome c oxidase subunit VIb): null, systematic mutation set PMID:24034557
- COX14: null, systematic mutation set PMID:24034557
- COX15: null, systematic mutation set PMID:24034557
- COX16: null, systematic mutation set PMID:24034557
- COX20: null, systematic mutation set PMID:24034557
- CPD1: null, systematic mutation set PMID:25009170
- CPR3: null, systematic mutation set PMID:24034557
- CSG2: null, systematic mutation set PMID:24034557
- CTR1: null, systematic mutation set PMID:24034557
- CYS4 (cystathionine beta-synthase CYS4): null, systematic mutation set PMID:24034557
- DAT1: null, systematic mutation set PMID:24034557
- DBP7: null, systematic mutation set PMID:25009170
- DHH1: null, systematic mutation set PMID:24034557
- DID4: null, classical genetics, defective mat formation on low-density agar PMID:21908597
- DRN1: null, systematic mutation set PMID:25009170
- DSC3: null, systematic mutation set PMID:25009170
- DSE2: null, systematic mutation set PMID:24034557
- EFG1: null, systematic mutation set PMID:24034557
- EFM3: null, systematic mutation set PMID:24034557
- EFM4: null, systematic mutation set PMID:24034557
- ELP4: null, systematic mutation set PMID:25009170
- EMC4: null, systematic mutation set PMID:24034557
- EMI1: null, systematic mutation set PMID:24034557
- END3: null, systematic mutation set PMID:24034557
- EPS1: null, systematic mutation set PMID:24034557
- ERG4 (delta(24(24(1)))-sterol reductase): null, systematic mutation set PMID:24034557
- FIS1: null, systematic mutation set PMID:24034557
- FLO11: null, systematic mutation set PMID:25009170; null, classical genetics PMID:30210459
- FLO8: null, systematic mutation set PMID:25009170
- FMO1: null, systematic mutation set PMID:24034557
- FMP10: null, systematic mutation set PMID:25009170
- FMT1: null, systematic mutation set PMID:24034557
- FYV6: null, systematic mutation set PMID:24034557
- FZO1: null, systematic mutation set PMID:24034557
- GCN2: null, systematic mutation set PMID:24034557
- GCN4: null, systematic mutation set PMID:25009170
- GFD2: null, systematic mutation set PMID:24034557
- GID8: null, systematic mutation set PMID:24034557
- GIN4: null, systematic mutation set PMID:24034557
- GIR2 (Gir2p): null, systematic mutation set PMID:25009170
- GON7: null, systematic mutation set PMID:24034557
- GPP1: null, systematic mutation set PMID:24034557
- GTR1: null, systematic mutation set PMID:24034557
- HAP5: null, systematic mutation set PMID:24034557
- HAT2: null, systematic mutation set PMID:24034557
- HCR1: null, systematic mutation set PMID:24034557
- HFA1: null, systematic mutation set PMID:24034557
- HMT1: null, systematic mutation set PMID:25009170
- HOC1: null, systematic mutation set PMID:24034557
- HPA3: null, systematic mutation set PMID:24034557
- ICP55 (aminopeptidase): null, systematic mutation set PMID:24034557
- ICT1: null, systematic mutation set PMID:25009170
- IDH1: null, systematic mutation set PMID:24034557
- IDH2: null, systematic mutation set PMID:25009170
- IDP2: null, systematic mutation set PMID:24034557
- ILV1: null, systematic mutation set PMID:24034557
- IMG2: null, systematic mutation set PMID:24034557
- IMP1: null, systematic mutation set PMID:24034557
- INA22: null, systematic mutation set PMID:25009170
- IRC25: null, systematic mutation set PMID:24034557
- ISA2: null, systematic mutation set PMID:24034557
- ISU2: null, systematic mutation set PMID:24034557
- IZH2: null, systematic mutation set PMID:24034557
- JJJ2: null, systematic mutation set PMID:24034557
- KAP123: null, systematic mutation set PMID:24034557
- KAR5: null, systematic mutation set PMID:25009170
- LAT1: null, systematic mutation set PMID:24034557
- LDB17: null, systematic mutation set PMID:24034557
- LDS2: null, systematic mutation set PMID:25009170
- LIP5: null, systematic mutation set PMID:24034557
- LSM6: null, systematic mutation set PMID:24034557
- LYS20: null, systematic mutation set PMID:24034557
- MAF1: null, systematic mutation set PMID:24034557
- MFG1: null, systematic mutation set PMID:25009170
- MHF2: null, systematic mutation set PMID:24034557
- MIG1: null, classical genetics PMID:30210459
- MIT1: null, systematic mutation set PMID:24034557; null, systematic mutation set PMID:25009170
- MLS1: null, systematic mutation set PMID:24034557
- MNT2: null, systematic mutation set PMID:24034557
- MRH4: null, systematic mutation set PMID:24034557
- MRM2: null, systematic mutation set PMID:24034557
- MRP20: null, systematic mutation set PMID:24034557
- MRPL17 (mitochondrial 54S ribosomal protein mL46 MRPL17): null, systematic mutation set PMID:24034557
- MRPL22: null, systematic mutation set PMID:24034557
- MRPL27: null, systematic mutation set PMID:24034557
- MRPL32: null, systematic mutation set PMID:24034557; null, systematic mutation set PMID:25009170
- MRPL33: null, systematic mutation set PMID:24034557
- MRPL38: null, systematic mutation set PMID:24034557
- MRPL40 (mitochondrial 54S ribosomal protein uL24m MRPL40): null, systematic mutation set PMID:24034557
- MRPL7: null, systematic mutation set PMID:24034557
- MRPS8: null, systematic mutation set PMID:24034557
- MRX1: null, systematic mutation set PMID:24034557
- MRX18: null, systematic mutation set PMID:25009170
- MSS11: null, systematic mutation set PMID:25009170
- MSS116: null, systematic mutation set PMID:24034557
- MSS51: null, systematic mutation set PMID:24034557
- MTC6: null, systematic mutation set PMID:24034557
- MTF2: null, systematic mutation set PMID:24034557
- MTO1: null, systematic mutation set PMID:24034557
- MUS81 (Mus81p): null, systematic mutation set PMID:25009170
- MVP1: null, systematic mutation set PMID:24034557
- NAM2: null, systematic mutation set PMID:24034557
- NAS2 (Nas2p): null, systematic mutation set PMID:24034557
- NCP1: null, systematic mutation set PMID:25009170
- NDI1: null, systematic mutation set PMID:24034557
- NEM1: null, systematic mutation set PMID:24034557
- NHX1: null, systematic mutation set PMID:24034557
- NNR1: null, systematic mutation set PMID:25009170
- NNR2: null, systematic mutation set PMID:25009170
- NPL3: null, systematic mutation set PMID:24034557
- NPR1: null, systematic mutation set PMID:25009170
- NPR2: null, systematic mutation set PMID:24034557
- NPT1: null, systematic mutation set PMID:24034557
- NUP84: null, systematic mutation set PMID:24034557
- OPI3: null, systematic mutation set PMID:24034557
- OPY2 (Opy2p): null, classical genetics, low agar medium lacking glucose, dense mats containing pseudohyphae are absent PMID:22904036
- PBA1: null, systematic mutation set PMID:24034557
- PCL6: null, systematic mutation set PMID:24034557
- PCL7: null, systematic mutation set PMID:24034557
- PDB1: null, systematic mutation set PMID:24034557
- PDE2: null, systematic mutation set PMID:24034557
- PEP5: null, systematic mutation set PMID:25009170
- PET100: null, systematic mutation set PMID:24034557
- PET122: null, systematic mutation set PMID:24034557
- PET54: null, systematic mutation set PMID:24034557
- PET8: null, systematic mutation set PMID:24034557
- PEX1: null, systematic mutation set PMID:24034557
- PEX10: null, systematic mutation set PMID:24034557
- PEX12: null, systematic mutation set PMID:24034557
- PEX13: null, systematic mutation set PMID:24034557
- PEX25: null, systematic mutation set PMID:25009170
- PEX3: null, systematic mutation set PMID:24034557
- PEX5 (Pex5p): null, systematic mutation set PMID:24034557
- PEX6: null, systematic mutation set PMID:24034557
- PHO84: null, systematic mutation set PMID:24034557
- PHO85: null, systematic mutation set PMID:24034557
- PIN4: null, systematic mutation set PMID:24034557
- POC4: null, systematic mutation set PMID:24034557
- POR1: null, systematic mutation set PMID:24034557
- PPT2: null, systematic mutation set PMID:24034557
- PRB1: null, systematic mutation set PMID:24034557
- PRE9: null, systematic mutation set PMID:24034557
- PST2: null, systematic mutation set PMID:24034557
- PTH1: null, systematic mutation set PMID:24034557
- QCR6: null, systematic mutation set PMID:24034557
- QRI5: null, systematic mutation set PMID:24034557
- RAD23: null, systematic mutation set PMID:24034557
- RAD57: null, systematic mutation set PMID:24034557
- RAD6: null, systematic mutation set PMID:24034557
- RAM1: null, systematic mutation set PMID:25009170
- RAS2: null, systematic mutation set PMID:25009170
- RBK1: null, systematic mutation set PMID:25009170
- RBS1: null, systematic mutation set PMID:24034557
- RCI37 (Rci37p): null, systematic mutation set PMID:24034557
- REC104: null, systematic mutation set PMID:24034557
- RGT1: null, systematic mutation set PMID:25009170
- RHO3: null, systematic mutation set PMID:25009170
- RIM101: null, classical genetics, defective mat formation on low-density agar PMID:21908597; null, systematic mutation set PMID:25009170
- RIM13: null, classical genetics, defective mat formation on low-density agar PMID:21908597
- RIM8: null, systematic mutation set PMID:25009170
- RIM9 (Rim9p): null, classical genetics, defective mat formation on low-density agar PMID:21908597
- RML2: null, systematic mutation set PMID:24034557
- RNR1: null, systematic mutation set PMID:24034557
- RPL12B: null, systematic mutation set PMID:24034557
- RPL19B: null, systematic mutation set PMID:24034557
- RPL8B: null, systematic mutation set PMID:24034557
- RPS6B: null, systematic mutation set PMID:24034557
- RPS7A (40S ribosomal protein eS7 RPS7A): null, systematic mutation set PMID:24034557
- RRG7: null, systematic mutation set PMID:24034557
- RSA3: null, systematic mutation set PMID:24034557
- RSM19: null, systematic mutation set PMID:24034557
- RTC6: null, systematic mutation set PMID:24034557
- RVS161: null, systematic mutation set PMID:24034557
- SAS3: null, systematic mutation set PMID:24034557
- SCH9: null, systematic mutation set PMID:24034557
- SDD3: null, systematic mutation set PMID:25009170
- SEC28: null, systematic mutation set PMID:24034557
- SEC66: null, systematic mutation set PMID:24034557
- SHE1: null, systematic mutation set PMID:24034557
- SHE10: null, systematic mutation set PMID:24034557
- SHU2: null, systematic mutation set PMID:24034557
- SLS1: null, systematic mutation set PMID:24034557
- SLT2: null, systematic mutation set PMID:24034557
- SNF1: null, systematic mutation set PMID:24034557
- SNF7: null, classical genetics, defective mat formation on low-density agar PMID:21908597
- SNF8: null, classical genetics, defective mat formation on low-density agar PMID:21908597; null, systematic mutation set PMID:25009170
- SNQ2: null, systematic mutation set PMID:25009170
- SPC2: null, systematic mutation set PMID:25009170
- SPO22: null, systematic mutation set PMID:24034557
- SPS1: null, systematic mutation set PMID:24034557
- SRB2: null, systematic mutation set PMID:24034557
- SRO9: null, systematic mutation set PMID:24034557
- SRP101: null, systematic mutation set PMID:25009170
- SSA2: null, classical genetics, slight decrease in mat diameter and number of spokes PMID:17947402
- STB6: null, systematic mutation set PMID:25009170
- STI1: null, systematic mutation set PMID:25009170
- STP22: null, classical genetics, defective mat formation on low-density agar PMID:21908597; null, systematic mutation set PMID:25009170
- SUN4: null, systematic mutation set PMID:24034557
- SUV3 (ATP-dependent RNA helicase SUV3): null, systematic mutation set PMID:24034557
- SYG1: null, systematic mutation set PMID:25009170
- TAD1: null, systematic mutation set PMID:24034557
- TDH1: null, systematic mutation set PMID:24034557
- TEC1 (Tec1p): null, systematic mutation set PMID:25009170
- TFS1 (Tfs1p): null, systematic mutation set PMID:24034557
- THO2: null, systematic mutation set PMID:24034557
- TOM5: null, systematic mutation set PMID:25009170
- TOM70: null, systematic mutation set PMID:24034557; null, systematic mutation set PMID:25009170
- TPK3: null, systematic mutation set PMID:25009170
- TPS1: null, systematic mutation set PMID:24034557
- TPS2: null, systematic mutation set PMID:24034557
- TUF1: null, systematic mutation set PMID:24034557
- UBP13: null, systematic mutation set PMID:24034557
- UBP2: null, systematic mutation set PMID:24034557
- UBX4: null, systematic mutation set PMID:24034557
- UFO1: null, systematic mutation set PMID:24034557
- UGO1: null, systematic mutation set PMID:24034557
- UMP1: null, systematic mutation set PMID:24034557
- UPS2: null, systematic mutation set PMID:24034557
- URE2: null, systematic mutation set PMID:24034557
- VAC17: null, systematic mutation set PMID:24034557
- VAM7: null, systematic mutation set PMID:24034557
- VID24: null, systematic mutation set PMID:24034557; null, systematic mutation set PMID:25009170
- VOA1: null, systematic mutation set PMID:25009170
- VPS15: null, systematic mutation set PMID:24034557
- VPS16: null, systematic mutation set PMID:24034557
- VPS20: null, classical genetics, defective mat formation on low-density agar PMID:21908597; null, systematic mutation set PMID:25009170
- VPS24: null, classical genetics, defective mat formation on low-density agar PMID:21908597
- VPS25: null, classical genetics, defective mat formation on low-density agar PMID:21908597; null, systematic mutation set PMID:25009170
- VPS28: null, classical genetics, defective mat formation on low-density agar PMID:21908597
- VPS3: null, systematic mutation set PMID:24034557
- VPS36: null, classical genetics, defective mat formation on low-density agar PMID:21908597; null, systematic mutation set PMID:25009170
- VPS65: null, systematic mutation set PMID:24034557
- VTC3: null, systematic mutation set PMID:25009170
- VTC5: null, systematic mutation set PMID:24034557
- YAL004W: null, systematic mutation set PMID:25009170
- YAP1801: null, systematic mutation set PMID:24034557
- YBL029C-A (uncharacterized protein): null, systematic mutation set PMID:25009170
- YBL029W: null, systematic mutation set PMID:25009170
- YBR174C: null, systematic mutation set PMID:24034557
- YBR196C-B: null, systematic mutation set PMID:24034557
- YCL007C: null, systematic mutation set PMID:24034557
- YDC1: null, systematic mutation set PMID:24034557
- YDL032W: null, systematic mutation set PMID:24034557
- YDL071C: null, systematic mutation set PMID:24034557
- YDL199C: null, systematic mutation set PMID:24034557
- YDR008C: null, systematic mutation set PMID:24034557
- YDR203W: null, systematic mutation set PMID:24034557
- YDR230W: null, systematic mutation set PMID:24034557
- YDR431W: null, systematic mutation set PMID:24034557
- YDR455C: null, systematic mutation set PMID:24034557
- YDR521W: null, systematic mutation set PMID:24034557
- YFR018C: null, systematic mutation set PMID:24034557
- YGL072C: null, systematic mutation set PMID:24034557
- YGL152C: null, systematic mutation set PMID:24034557
- YGP1: null, systematic mutation set PMID:24034557
- YGR122W: null, systematic mutation set PMID:25009170
- YGR161W-C: null, systematic mutation set PMID:25009170
- YGR174W-A: null, systematic mutation set PMID:24034557
- YGR219W: null, systematic mutation set PMID:24034557
- YGR266W: null, systematic mutation set PMID:25009170
- YIA6: null, systematic mutation set PMID:24034557
- YIL014C-A: null, systematic mutation set PMID:25009170
- YIM2 (Dubious open reading frame; unlikely to encode a functional protein, based on available experimental and comparative sequence data; not conserved in closely related Saccharomyces species; 5% of ORF overlaps the verified gene IMP1): null, systematic mutation set PMID:24034557
- YJL175W: null, systematic mutation set PMID:24034557
- YKL169C: null, systematic mutation set PMID:24034557
- YLR124W: null, systematic mutation set PMID:24034557
- YLR126C: null, systematic mutation set PMID:25009170
- YLR177W (uncharacterized protein): null, systematic mutation set PMID:24034557
- YLR184W: null, systematic mutation set PMID:24034557
- YLR202C: null, systematic mutation set PMID:24034557
- YLR358C: null, systematic mutation set PMID:24034557
- YML119W: null, systematic mutation set PMID:24034557
- YML122C: null, systematic mutation set PMID:24034557
- YMR326C: null, systematic mutation set PMID:24034557
- YNL143C: null, systematic mutation set PMID:24034557
- YNL146W: null, systematic mutation set PMID:24034557
- YOL050C: null, systematic mutation set PMID:24034557
- YOR034C-A: null, systematic mutation set PMID:25009170
- YOS9: null, systematic mutation set PMID:24034557
- YPR050C: null, systematic mutation set PMID:24034557
- YPR099C: null, systematic mutation set PMID:24034557
